# fatty-acyl-CoA binding

Organism: Nakaseomyces glabratus CBS 138
Source: Gene Ontology annotations
Aspect: molecular function
Evidence codes: IEA electronic annotation

Binding to a fatty-acyl-CoA, any derivative of coenzyme A in which the sulfhydryl group is in thiolester linkage with a fatty acyl group.

Genes annotated directly (1):
- CAGL0K04125g: enables, IEA

Identifier: GO:0000062
Synonyms: fatty-acyl-coenzyme A binding
Parent terms: is a acyl-CoA binding; is a fatty acid derivative binding
